Organism: Homo sapiens
Source: ChEA3 tissue library, cervix
Content: genes co-expressed with the factor in samples of this tissue

Co-expressed genes (300):
MPG, TLE5, FKBP8, NFKBIL1, PCGF2, SAMD10, TMUB1, EMD, ZNF653, LHPP, ZNF358, CPTP, BBLN, RP11-5A19.5, RAB11B, SAMD1, TWF2, ZNF784, SF3A2, ZNF768, CYBA, FBXL16, PHETA1, NR2F6, JOSD2,
MED25, PRR14, TSC22D4, TCF3, RNF208, SCAND1, PAQR4, ZNF579, CDC34, ZNF580, DMTN, NR1H2, BTBD2, THAP4, AGPAT1, CDC42EP1, ACADS, ITPKA, PTOV1, MAP3K10, PLPPR2, MRPL28, PCSK4, ZNF837, GARIN5A,
C19orf73, C1QL1, ZNF865, HSD17B1P1, INO80B, TMCC2, TTC9B, CDR2L, CCDC102A, CAMK2N2, CLDND2, RRAS, PYCR1, DDA1, FAM171A2, B4GALT2, CSNK1G2, YIPF2, ORAI1, VEGFB, MADCAM1, NEURL2, PFKL, AKT1S1, CRIP1,
BORCS8-MEF2B, RPL18, TAB1, GDI1, ZNRF2P1, PEMT, SCAF1, FRS3, SOX12, PPDPF, PDE6G, VKORC1, HSPBP1, PRKCSH, MIF, REPIN1, ZNF385A, RP13-128O4.3, TSR3, BORCS6, AC112497.1, MAP1S, ANO8, PIERCE1, UBE2M,
CCDC61, CYB5R3, CAMSAP3, WBP2, INTS15, CDC37, TRIR, RAB40C, SSTR5, HYAL3, MESP1, SSBP4, LDHD, NMRAL1, ROGDI, RAD23A, EMC6, METTL26, COPE, NUDT18, CAPNS1, AGPAT2, POLR2E, BAG6, RP11-259G18.1,
FCHO1, KLF16, SLC45A3, SPATC1L, TMEM160, NLRX1, ZYX, SH2B2, SAC3D1, FBXL15, HMG20B, TAF6, ATN1, MPND, ELK1, NOC4L, ABCD1, AMHR2, INO80E, MBOAT7, LMAN2, SNRNP70, PRKCG, FAM167B, PLD3,
GNMT, RPS11, BCKDK, MEF2B, GIT1, TRADD, RAVER1, DOK4, UBXN6, MAP2K7, RP11-566K11.2, ARHGDIA, TEAD4, HOMER3, CCR10, ANKRD24, MBD6, RNF187, STBD1, GALK1, ENDOG, NSMF, USF2, ZNF672, FAM234A,
MRPL38, PRR12, MEN1, TRAF7, FAM131C, MLST8, PEX14, TMEM37, TCEA2, RNF44, NHLRC4, RTL8A, SCAMP3, SLC25A6, UCN, C17orf100, THAP8, STX10, PGAP6, CTDNEP1, PTBP1, U2AF2, MRPL12, EIF3G, GPX4,
ZNF628, LRP3, MLF2, RP11-365F18.1, PRR7, PFN1, SERPINF2, CCDC124, SYNGR4, EEF2, TMEM259, UBL4A, DVL1, TRABD, SDF4, TESK1, GJD3, CNN2P9, ARL8A, GRIN1, SORBS3, ARF1, RP4-669P10.19, MGAT4B, MRPS12,
PPP6R1, PNPLA2, DOHH, CUTA, PRMT1, ISOC2, NACC1, MRPS18A, PTPN23, GYS1, SGTA, SETD1A, DCAF15, R3HDM4, DLX4, GORASP1, P2RX6P, STK32C, UBL7, PLIN3, UBALD2, EFNA4, MAPK3, IGLJCOR18, SCYL1,
CCNO, MARVELD1, WBP1LP2, EEFSEC, TUFM, ABHD14B, CLDN9, RBM42, SLC2A4RG, WIZ, SPINDOC, ELANE, TREX1, FBRSL1, MATK, RAB3IL1, PRDX2, ROM1, TRIP10, ACD, ALDOA, SPACDR, DNAAF5, FURIN, CALY,
IDH3G, RASSF7, RPL8, RP11-350O14.18, STX4, SLC10A3, FBXL14, THAP11, PIP5K1C, RUSF1, EGFL7, ECE2, ADISSP, ANGPTL6, KLHDC3, INAFM1, SEPTIN9, MRPL41, MIR1199, UBE2I, ZMIZ2, EFNA2, WDR18, NRTN, LY6K

Transcription factor: ZNF524 (zinc finger protein 524)
